# early childhood-onset progressive leukodystrophy

Organism: Mus musculus
Source: Alliance of Genome Resources disease annotations
Evidence codes: IEA electronic annotation

A leukodystrophy characterized by infantile onset of stagnation and regression of motor and language development progressing to complete lack of communication and purposeful movement that has material basis in homozygous mutation in the ACER3 gene on chromosome 11q13.

Associated genes (1):
- Acer3 (alkaline ceramidase 3): implicated via orthology, IEA based on ACER3 (Hsa)

Identifier: DOID:0070744
Synonyms: ACER3-related condition; alkaline ceramidase 3 deficiency; early childhood-onset progressive leukodystrophy; PLDECO
Parent terms: is a autosomal recessive disease; is a leukodystrophy
